Gene group: Netrins (NTN)
Species: Drosophila melanogaster
Database: FlyBase gene groups
Identifier: FBgg0000714

Members (2):
- NetA (Netrin-A)
- NetB (Netrin-B)
